# disaccharide metabolic process (GO:0005984)

Organism: Homo sapiens
Source: miEAA, GO Annotations indirect mature

microRNAs (1):
- hsa-miR-335-5p
